# Neonatal Deformity

Organism: Homo sapiens
Source: DisGeNET, all sources
Class: Congenital Abnormality

Score below 0.1, mostly text-mined (23):
- NHLH1 (nescient helix-loop-helix 1)
- ACVR1 (activin A receptor type 1)
- AMBP (alpha-1-microglobulin/bikunin precursor)
- APAF1 (apoptotic peptidase activating factor 1)
- AR (androgen receptor)
- ESR1 (estrogen receptor 1)
- ESR2 (estrogen receptor 2)
- GATA6 (GATA binding protein 6)
- NR3C1 (nuclear receptor subfamily 3 group C member 1)
- HTC2 (hypertrichosis 2 (generalized, congenital))
- IL10 (interleukin 10)
- LHX1 (LIM homeobox 1)
- MTHFR (methylenetetrahydrofolate reductase)
- RET (ret proto-oncogene)
- TGIF1 (TGFB induced factor homeobox 1)
- TRAF1 (TNF receptor associated factor 1)
- ZIC1 (Zic family zinc finger 1)
- FGF16 (fibroblast growth factor 16)
- ZEB2 (zinc finger E-box binding homeobox 2)
- CHD7 (chromodomain helicase DNA binding protein 7)
- ZIC4 (Zic family zinc finger 4)
- TWIST2 (twist family bHLH transcription factor 2)
- SF3B2 (splicing factor 3b subunit 2)

UMLS: C1705254
